NTRK3
Homo sapiens, Enrichr library BioPlex 2017

Set type: proteins that physically interact with the named protein or belong to its complex
Resource: http://bioplex.hms.harvard.edu/

Genes (28):
- SLC39A11 (solute carrier family 39 member 11)
- TBC1D24 (TBC1 domain family member 24)
- LGALS1 (galectin 1)
- ATP7B (ATPase copper transporting beta)
- ACAD10 (acyl-CoA dehydrogenase family member 10)
- TMEM192 (transmembrane protein 192)
- MYADM (myeloid associated differentiation marker)
- EHD4 (EH domain containing 4)
- CXCR4 (C-X-C motif chemokine receptor 4)
- EPHA2 (EPH receptor A2)
- HRAS (HRas proto-oncogene, GTPase)
- INTS7 (integrator complex subunit 7)
- PTPRS (protein tyrosine phosphatase receptor type S)
- MTOR (mechanistic target of rapamycin kinase)
- GNB4 (G protein subunit beta 4)
- PTCD2 (pentatricopeptide repeat domain 2)
- SH3BP4 (SH3 domain binding protein 4)
- C1GALT1 (core 1 synthase, glycoprotein-N-acetylgalactosamine 3-beta-galactosyltransferase 1)
- PAG1 (phosphoprotein membrane anchor with glycosphingolipid microdomains 1)
- HEATR6 (HEAT repeat containing 6)
- PRORP (protein only RNase P catalytic subunit)
- TMEM11 (transmembrane protein 11)
- C6orf120 (chromosome 6 open reading frame 120)
- RPTOR (regulatory associated protein of MTOR complex 1)
- FAM171A2 (family with sequence similarity 171 member A2)
- GNB2 (G protein subunit beta 2)
- DENND4A (DENN domain containing 4A)
- EFR3A (EFR3 homolog A)
